Nrg3
Mus musculus, miEAA, miRTarBase mature

microRNAs (7):
- mmu-miR-329-3p
- mmu-miR-466i-3p
- mmu-miR-340-5p
- mmu-miR-362-3p
- mmu-miR-466f-3p
- mmu-miR-466q
- mmu-miR-3473c
